Organism: Homo sapiens
Source: Enrichr library Rummagene transcription factors
Set type: gene sets mined from supplementary tables of open-access papers
Resource: https://rummagene.com/

Genes (10):
E2F6, EZH2, GATA3, JUND, NCOR1, PAX5, SMARCB1, STAT2, TCF7L2, ZNF143

Gene list: PMC7426400-Data Sheet 1.docx-25-CEBPD CEBPD
Study: PMC7426400
